microRNA set: NONMMUG010849
Species: Mus musculus
Database: miEAA, NPInter mature

microRNAs (9):
mmu-miR-128-3p, mmu-miR-185-5p, mmu-miR-186-5p, mmu-miR-3473a, mmu-miR-497a-5p, mmu-miR-6539, mmu-miR-7a-5p, mmu-miR-7b-5p, mmu-miR-882
